Gene set: PMC7288929-aging-12-103203-s002..xlsx-downregulated By BCL6-TargetID BCL6
Species: Homo sapiens
Database: Enrichr library Rummagene transcription factors
Study: PMC7288929
Set type: gene sets mined from supplementary tables of open-access papers
Resource: https://rummagene.com/

Genes (73):
- ABAT (4-aminobutyrate aminotransferase)
- AGO3 (argonaute RISC catalytic component 3)
- ANP32A (acidic nuclear phosphoprotein 32 family member A)
- ANP32CP (acidic nuclear phosphoprotein 32 family member C, pseudogene)
- AQP11 (aquaporin 11)
- ASB13 (ankyrin repeat and SOCS box containing 13)
- BBIP1 (BBSome interacting protein 1)
- BLMH (bleomycin hydrolase)
- CBS (cystathionine beta-synthase)
- CCDC90B (coiled-coil domain containing 90B)
- CHCHD4 (coiled-coil-helix-coiled-coil-helix domain containing 4)
- COMMD8 (COMM domain containing 8)
- DENND1A (DENN domain containing 1A)
- DICER1 (dicer 1, ribonuclease III)
- DMAC2L (distal membrane arm assembly component 2 like)
- E2F1 (E2F transcription factor 1)
- EAF1 (ELL associated factor 1)
- EEF2KMT (eukaryotic elongation factor 2 lysine methyltransferase)
- EIF4EBP2 (eukaryotic translation initiation factor 4E binding protein 2)
- ENDOG (endonuclease G)
- ENOX2 (ecto-NOX disulfide-thiol exchanger 2)
- FAM86B1 (family with sequence similarity 86 member B1 (gene/pseudogene))
- FAM86B2 (family with sequence similarity 86 member B2)
- FASTK (Fas activated serine/threonine kinase)
- FBXW4 (F-box and WD repeat domain containing 4)
- FGF17 (fibroblast growth factor 17)
- HIF1AN (hypoxia inducible factor 1 subunit alpha inhibitor)
- IP6K3 (inositol hexakisphosphate kinase 3)
- ITGB3BP (integrin subunit beta 3 binding protein)
- KCNJ2 (potassium inwardly rectifying channel subfamily J member 2)
- KMT2E (lysine methyltransferase 2E (inactive))
- KRT75 (keratin 75)
- MAP4K5 (mitogen-activated protein kinase kinase kinase kinase 5)
- MAPK9 (mitogen-activated protein kinase 9)
- MATCAP2 (microtubule associated tyrosine carboxypeptidase 2)
- MED7 (mediator complex subunit 7)
- METTL21A (methyltransferase 21A, HSPA lysine)
- MOV10L1 (Mov10 like RNA helicase 1)
- MPC1 (mitochondrial pyruvate carrier 1)
- MPRIP (myosin phosphatase Rho interacting protein)
- MSH2 (mutS homolog 2)
- MSI2 (musashi RNA binding protein 2)
- NAMPT (nicotinamide phosphoribosyltransferase)
- NDUFAB1 (NADH:ubiquinone oxidoreductase subunit AB1)
- NPAS2 (neuronal PAS domain protein 2)
- NPL (N-acetylneuraminate pyruvate lyase)
- OGFRL1 (opioid growth factor receptor like 1)
- OPRD1 (opioid receptor delta 1)
- PDE8B (phosphodiesterase 8B)
- POLR3E (RNA polymerase III subunit E)
- PPIL1 (peptidylprolyl isomerase like 1)
- RAD51B (RAD51 paralog B)
- RASSF6 (Ras association domain family member 6)
- ROR1 (ROR family WNT receptor 1)
- SDHD (succinate dehydrogenase complex subunit D)
- SEPTIN3 (septin 3)
- SETD3 (SET domain containing 3, actin N3(tau)-histidine methyltransferase)
- SHMT1 (serine hydroxymethyltransferase 1)
- SLC16A10 (solute carrier family 16 member 10)
- SLC38A6 (solute carrier family 38 member 6)
- SLC68A1 (solute carrier family 68 member 1)
- SLF1 (SMC5/6 complex localization factor 1)
- SNCB (synuclein beta)
- SOCS2 (suppressor of cytokine signaling 2)
- ST6GALNAC2 (ST6 N-acetylgalactosaminide alpha-2,6-sialyltransferase 2)
- STAP2 (signal transducing adaptor family member 2)
- TBC1D16 (TBC1 domain family member 16)
- TFEC (transcription factor EC)
- TSEN15 (tRNA splicing endonuclease subunit 15)
- TSLIG3B (tRNA splicing ligase complex subunit 3B)
- VPS37A (VPS37A subunit of ESCRT-I)
- XPR1 (xenotropic and polytropic retrovirus receptor 1)
- ZNF618 (zinc finger protein 618)
